Relations of Homo sapiens ACAN in curated interaction databases, through Pathway Commons

ACAN interacts with ADAMTS1 (HPRD) [PMID 12054629]; ADAMTS4 (HPRD) [PMID 11854269]; ADAMTS5 (HPRD) [PMID 11854269]; APP (IntAct) [PMID 32814053]; CTSB (HPRD) [PMID 1326552]; FBLN1 (HPRD) [PMID 10400671]; FBLN2 (BioGRID/HPRD) [PMID 11038354]; HAPLN1 (HPRD) [PMID 12888576]; HMGCS1 (BioGRID) [PMID 19953087]; LUM (BioGRID/HPRD) [PMID 15505028]; MMP1 (HPRD) [PMID 8216228]; MMP14 (HPRD) [PMID 11854269]; MMP19 (HPRD) [PMID 10922468]; MMP2 (HPRD) [PMID 7998967]; MMP20 (HPRD) [PMID 10922468]; MMP3 (HPRD) [PMID 7998967]; MMP8 (HPRD) [PMID 8216228]; NEK4 (IntAct/BioGRID) [PMID 25798074]; PTPRF (BioGRID) [PMID 21976490]; RIGI (BioGRID) [PMID 32513696]; TNFAIP6 (BioGRID/HPRD) [PMID 9654129]; TNR (BioGRID/HPRD) [PMID 11038354].